Compound: K-252A
Species: Homo sapiens
Database: DGIdb

Targets (5):
- NPY (neuropeptide Y): NCI
- NTRK1 (neurotrophic receptor tyrosine kinase 1): inhibitor; GuideToPharmacology
- BDNF (brain derived neurotrophic factor): NCI
- CHRM1 (cholinergic receptor muscarinic 1): modulator; GuideToPharmacology
- LATS1 (large tumor suppressor kinase 1): inhibitor; GuideToPharmacology
